# multiple mitochondrial dysfunctions syndrome 2

Organism: Mus musculus
Source: Alliance of Genome Resources disease annotations
Evidence codes: IEA electronic annotation

A multiple mitochondrial dysfunctions syndrome that is characterized by increased serum glycine and lactate, developmental regression in infancy, an encephalopathic disease course with seizures, spasticity, loss of head control, and abnormal movement, and has material basis in autosomal recessive inheritance of homozygous mutation in the bolA family member 3 gene on chromosome 2p13.

Associated genes (1):
- Bola3 (bolA family member 3): implicated via orthology, IEA based on BOLA3 (Hsa)

Identifier: DOID:0080134
Synonyms: BOLA3 deficiency; MMDS2; multiple mitochondrial dysfunctions syndrome 2 with hyperglycinemia
Parent terms: is a autosomal recessive disease; is a multiple mitochondrial dysfunctions syndrome; is a glycine encephalopathy
